Gene set: scf ubiquitin ligase complex
Species: Homo sapiens
Database: Harmonizome dataset COMPARTMENTS Text-mining Protein Localization Evidence Scores
Description: A ubiquitin ligase complex in which a cullin from the Cul1 subfamily and a RING domain protein form the catalytic core; substrate specificity is conferred by a Skp1 adaptor and an F-box protein. SCF complexes are involved in targeting proteins for degradation by the proteasome. The best characterized complexes are those from yeast and mammals (with core subunits named Cdc53/Cul1, Rbx1/Hrt1/Roc1). (Gene Ontology, GO_0019005)
Set type: cellular component
Association: protein-cellular component associations from automated text-mining of biomedical literature
Measurement: association by text-mining

Genes (127):
SKP1 CUL1 SKP2 RBX1 FBXW7 CAND1 CDC34 NEDD8 FBXO27 UBE2H FBXW2 BTRC FBXO2 PRKN UBE2S FBXL2 UBE2M CDKN1B FBXL12 RNF31 FBXL16 FBXW5 FBH1 FBXW9 ZC3HC1
FBXO6 CDCA3 DDI1 FLI1 FBXO11 CDC25A PPP2R5D HEY1 COPS5 FBXO45 FBXO25 CUL7 NUB1 RTN4RL1 CUL2 FBXW8 USP47 RNF7 FBXW4 CDK2 RTN4RL2 UBE2D1 CCNY FBXL3 NFKBIA
ANK1 UBE2D2 UBA3 CDK14 FBXO3 FBXO24 TOB2 RCHY1 ELOC MYCBP2 RNF6 FBXO44 FRAT1 PLK4 CHEK1 SOCS5 TRIM9 CCND1 CCNF TOB1 NLK WEE1 KIF14 PDCL3 CDC20
FBXO28 KLHL2 CUL3 BCOR CDKN1C NOTCH1 BRAP MINK1 CLOCK PARVB BUB1B FBXO17 CCND3 GMNN ING3 WNT1 CIRBP FBXO32 BTG2 KLF5 NFKBIE DLGAP5 MAP3K7 HIPK2 MYC
CAND2 METAP2 UBE2K GGH SMAD9 AXIN1 PFKFB3 PSMD14 PCDH8 KDM2B YWHAB CRY1 CCNB1 PTPA FZR1 TP53 MYB PHGDH CMA1 HCFC1 POLH CCNE1 IFNAR2 KITLG YAP1
CUL4A CDK1
